Orthostatic intolerance
Homo sapiens, Enrichr library Rare Diseases AutoRIF Gene Lists

Set type: genes associated with a disease
Resource: https://amp.pharm.mssm.edu/geneshot/

Genes (138):
ITCH, ARC, COMT, DAP, EPO, SRC, ANG, ADRB2, GDA, NEDD4L, C5, CAST, ADM, PVR, UBC, BCR, C2, GAST, SMS, NOS3, AMT, ABR, TPR, SPR, RPE,
TST, CRCP, POLL, SCD, FES, TG, MOS, PTS, MARS1, MSC, MSN, SST, POLE, SCN5A, LBP, AFP, ADRA2A, FAP, SNCA, REN, VIP, OSCAR, ACE, TRIL, SLC6A2,
POMC, CD4, MAL, NEDD4, GNG2, EDA, EGFR, CGA, ADO, SRI, HTT, NPY, PRL, SP2, NOS2, GCG, PALM, AMBP, PRKN, DBH, CA2, HBA1, GLA, ASL, TYR,
GK, NMS, UMPS, CRP, EDN1, CNP, CYP3A4, MBP, TLE5, CCL2, C6, NPPA, TNF, HP, CAD, FGF2, EFS, C7, C3, AVP, ERAS, PAH, NAV1, MVP, FAS,
LYN, BOLL, LAT, TF, MARCO, DBP, ECD, TANK, ACE2, OCLN, NUCLEOLIN, MECP2, BAD, CYP2D6, ADRB1, BID, ABCB1, AGTR2, GNB3, STS, RGS2, RAN, NPS, RHO, GNAS,
CIC, NODAL, CTRL, OAT, AGA, AHR, KIT, PDF, ADRA1A, GAN, ADRA1B, KY, EDNRA
